GO term: regulation of T cell antigen processing and presentation
Species: Macaca mulatta
Database: Gene Ontology annotations
Description: Any process that modulates the frequency, rate, or extent of T cell antigen processing and presentation.
Identifier: GO:0002625
Synonyms: regulation of T lymphocyte antigen processing and presentation; regulation of T-cell antigen processing and presentation; regulation of T-lymphocyte antigen processing and presentation
Parent terms: is a regulation of antigen processing and presentation; is a regulation of T cell mediated immunity
Regulates: regulates T cell antigen processing and presentation
Aspect: biological process
Evidence codes: IEA electronic annotation

Genes annotated directly (1):
- WAS (WASP actin nucleation promoting factor): involved in, IEA
